# PD180127

Organism: Homo sapiens
Source: Probes & Drugs

Targets (15):
- TUBA1A (tubulin alpha 1a): biochemical pActivity 5.75
- TUBA1B (tubulin alpha 1b): biochemical pActivity 5.75
- TUBA1C (tubulin alpha 1c): biochemical pActivity 5.75
- TUBA3C (tubulin alpha 3c): biochemical pActivity 5.75
- TUBA3E (tubulin alpha 3e): biochemical pActivity 5.75
- TUBA4A (tubulin alpha 4a): biochemical pActivity 5.75
- TUBB (tubulin beta class I): biochemical pActivity 5.75
- TUBB1 (tubulin beta 1 class VI): biochemical pActivity 5.75
- TUBB2A (tubulin beta 2A class IIa): biochemical pActivity 5.75
- TUBB2B (tubulin beta 2B class IIb): biochemical pActivity 5.75
- TUBB3 (tubulin beta 3 class III): biochemical pActivity 5.75
- TUBB4A (tubulin beta 4A class IVa): biochemical pActivity 5.75
- TUBB4B (tubulin beta 4B class IVb): biochemical pActivity 5.75
- TUBB6 (tubulin beta 6 class V): biochemical pActivity 5.75
- TUBB8 (tubulin beta 8 class VIII): biochemical pActivity 5.75
